Organism: Sus scrofa
Source: Gene Ontology annotations
Aspect: biological process
Evidence codes: IEA electronic annotation; ISS sequence or structural similarity

Genes annotated directly (1):
- PDE2A (phosphodiesterase 2A): involved in, ISS

Genes annotated directly: involved in, IEA (4):
BMP6 TGFB1 PDE3A VEGFA

Further genes annotated to more specific terms (3):
- APOE (apolipoprotein E)
- TJP1 (tight junction protein 1)
- TJP3 (tight junction protein 3)

GO term: positive regulation of vascular permeability
Any process that increases the extent to which blood vessels can be pervaded by fluid.
Identifier: GO:0043117
Synonyms: up regulation of vascular permeability; up-regulation of vascular permeability; upregulation of vascular permeability
Parent terms: is a regulation of vascular permeability
Child terms with annotated genes: positive regulation of transport across blood-brain barrier (1); positive regulation of blood-brain barrier permeability (2)
